ZBTB32 (Homo sapiens): relations recorded in curated interaction databases

ZBTB32 interacts with ANKS1A (BioGRID) [PMID 32296183]; AR (BioGRID) [PMID 20147518]; ATXN1 (IntAct/BioGRID/HPRD) [PMID 16713569, 32296183]; ATXN1L (IntAct/BioGRID) [PMID 32296183]; BLK (IntAct/BioGRID) [PMID 32296183]; BOLL (IntAct/BioGRID) [PMID 32296183]; CAMK2A (IntAct/BioGRID) [PMID 32296183]; CAMK2B (IntAct/BioGRID) [PMID 26871637]; CCDC102B (IntAct/BioGRID) [PMID 32296183]; CDKN2D (IntAct/BioGRID) [PMID 32296183]; CEP97 (BioGRID) [PMID 30404837]; CFAP206 (IntAct/BioGRID) [PMID 21516116]; DAB1 (IntAct/BioGRID) [PMID 25416956]; DAZAP2 (IntAct/BioGRID) [PMID 32296183]; E2F6 (BioGRID) [PMID 23082233]; ELF2 (IntAct/BioGRID) [PMID 20211142]; ERVK-6 (BioGRID) [PMID 20147518]; FANCC (BioGRID/HPRD) [PMID 10572087, 11986317, 14499622]; FMOD (BioGRID) [PMID 25011449]; GATA2 (IntAct/BioGRID/HPRD) [PMID 11964310, 20211142]; HNRNPF (IntAct/BioGRID) [PMID 32296183]; HOXD4 (IntAct/BioGRID) [PMID 20211142]; KBTBD8 (IntAct) [PMID 30190310]; KRTAP15-1 (IntAct/BioGRID) [PMID 32296183]; KRTAP19-5 (IntAct/BioGRID) [PMID 32296183].
ZBTB32 interacts with KRTAP6-1 (IntAct/BioGRID) [PMID 32296183]; KRTAP6-2 (IntAct/BioGRID) [PMID 32296183]; KRTAP6-3 (BioGRID) [PMID 32296183]; KRTAP8-1 (IntAct/BioGRID) [PMID 32296183]; MIEN1 (IntAct/BioGRID) [PMID 32296183]; MLX (IntAct/BioGRID) [PMID 25416956]; MVP (BioGRID) [PMID 24722188]; MYC (IntAct) [PMID 27107014]; MYO15B (BioGRID) [PMID 32296183]; OXER1 (IntAct/BioGRID) [PMID 32296183]; PATZ1 (IntAct/BioGRID) [PMID 32296183]; PITX1 (IntAct/BioGRID) [PMID 24722188, 32296183]; PRDM1 (BioGRID) [PMID 22851713]; PRKAB2 (IntAct/BioGRID) [PMID 24722188]; PRR20A (BioGRID) [PMID 32296183]; PRR20B (BioGRID) [PMID 32296183]; PRR20C (BioGRID) [PMID 32296183]; PRR20D (IntAct/BioGRID) [PMID 32296183]; PRR20E (BioGRID) [PMID 32296183]; PSMB1 (IntAct/BioGRID) [PMID 32296183]; RBPMS (IntAct/BioGRID) [PMID 25416956, 26871637, 30886144, 32296183]; RBPMS2 (IntAct/BioGRID) [PMID 32296183]; RHOXF2 (IntAct/BioGRID/HPRD) [PMID 10688190, 16189514, 19447967, 20211142, 25416956, 26871637 and 1 more]; SHARPIN (IntAct/BioGRID) [PMID 32296183]; SPAG8 (IntAct/BioGRID) [PMID 32296183].
ZBTB32 interacts with SPMIP9 (IntAct/BioGRID) [PMID 32296183]; TFAP2D (IntAct/BioGRID) [PMID 32296183]; TLX3 (IntAct/BioGRID) [PMID 32296183]; TNPO2 (IntAct/BioGRID) [PMID 32296183]; TXNIP (BioGRID/HPRD) [PMID 12821938]; VENTX (IntAct/BioGRID) [PMID 32296183]; WWOX (IntAct/BioGRID) [PMID 32296183]; ZBTB16 (BioGRID/HPRD) [PMID 10572087]; ZNF490 (IntAct/BioGRID) [PMID 20211142].